Structure: Capapaa
Species: Caenorhabditis elegans
Database: WormBase anatomy annotations
Description: Embryonic cell of pedigree Capapaa.
Identifier: WBbt:0005884
Parent terms: is a body wall muscle cell from C lineage; is a embryonic cell; is a DLL muscle

Genes expressed here (3):
- hlh-1 (Myoblast determination protein 1 homolog): WBPaper00001358; WBPaper00002044
- pha-1 (F-box domain-containing protein;FTH domain-containing protein): WBPaper00002047
- hcp-3 (Histone H3-like centromeric protein hcp-3): uncertain, WBPaper00005281
